Organism: Homo sapiens
Source: Harmonizome
Sets of genes/proteins extracted from pathway figures in research publications using optical character recognition, updated for 2024

EGFR, ERBB2, GRB2, SRC (PMC300841__F1; Usurpation of the Ras signaling pathway by reovirus (Pathway Figure Optical Character Recognition, ))
APC, CCND1, CTNNB1, FRAT1, FRZB, GSK3B (PMC2871634__F4; WNT/Beta-catenin signaling pathway (Pathway Figure Optical Character Recognition, ))
BMP4, BMPR1A, SI, SIX2, SOX9 (PMC2792912__F6; Model of Six2 function during mouse pyloric sphincter development (Pathway Figure Optical Character Recognition, ))
CD14, EBP, VDR (PMC2814418__F8; VDR-dependent and auxiliary pathways that lead to deltanoid-induced monocytic differentiation of myeloid leukemia cells (Pathway Figure Optical Character Recognition, ))
PTEN, RHEB, TSC1 (PMC3225910__F1; Signaling network connecting Rheb and AMPK (Pathway Figure Optical Character Recognition, ))
BAD, PDK1, PI3, PTEN (PMC2932530__F9; Redox regulation of the PI3K/Akt signaling pathway (Pathway Figure Optical Character Recognition, ))
IBA57, ISCA1, ISCU, NEU1, NFS1, NFU1 (PMC3213398__F7; Working Model for the Late-Acting Function of NFU1 in Mitochondrial Fe-S Protein BiogenesisThe findings of this work suggest a late-acting function of NFU1 in the pathway of Fe-S (red and yellow circles) protein maturation (Pathway Figure Optical Character Recognition, ))
PDK1, PTEN, RHEB, TSC1, TSC2 (PMC2901811__F4; II S and TOR-signaling pathway in Drosophila (Pathway Figure Optical Character Recognition, ))
GNL1, PIN1, SNX1, VPS29 (PMC2902905__F1; Sub-Cellular and Signaling Mechanisms Underlying Polar PIN Localization.A model of regulators and pathways contributing to polar PIN localization in roots is proposed based on results discussed in this review (Pathway Figure Optical Character Recognition, ))
EGFR, IRS1, IRS2, MTOR (PMC10037252__F2; Systemic treatment for metastatic colorectal cancer (Pathway Figure Optical Character Recognition, ))
LAT, RET, ZAP70 (PMC2998553__F3; Screen shot of the user interfaceofSimmune2.0 (Pathway Figure Optical Character Recognition, ))
ELF3, IGF1, MTOR, PLD1, RHEB (PMC2877703__F1; Anabolic and catabolic pathways regulating skeletal muscle mass (Pathway Figure Optical Character Recognition, ))
EDA, G6PD, HPR, PDHA1, PDHB, PTS (PMC3067333__F5; Schematic presentation of Nag PTS and parts of the central metabolism of R (Pathway Figure Optical Character Recognition, ))
IRS1, SHH, SMO (PMC3047755__F7; Proposed model for how Shh signaling pathway negatively regulates its mitogenic potential through Beta-arrestin 1 (Pathway Figure Optical Character Recognition, ))
EIF4E, MTOR, RHEB, TSC1, TSC2 (PMC2933389__F9; Persistent hyperinsulinemic hypoglycemia of infancy: constitutive activation of the mTOR pathway with associated exocrine-islet transdifferentiation and therapeutic implications. (Pathway Figure Optical Character Recognition, ))
CPT1C, SCO2, TIGAR (PMC2763495__F4; AMPK-p53 pathway in metabolic adaptation (Pathway Figure Optical Character Recognition, ))
APAF1, BAD, BAX, BID, CXCL8, TNF (PMC2776748__F1; A, Schematic diagram showing intra-cellular functions of the Bcl family of proteins (Pathway Figure Optical Character Recognition, ))
CHRNA3, CP, MMP1, PPARD, STAT1 (PMC3097535__F5; Global gene expression and Ingenuity biological functions analysis on PCB 153 and 138 induced human PBMC in vitro reveals differential mode(s) of action in developing toxicities. (Pathway Figure Optical Character Recognition, ))
CAD, FADD, IL15RA, TRADD, TRAF2 (PMC2768529__F8; Proposed interplay between IL-15 and TNFA signaling in skeletal muscle (Pathway Figure Optical Character Recognition, ))
ELOVL2, FADS1, FADS2 (PMC3145614__F1; Genetic Loci Associated with Plasma Phospholipid n-3 Fatty Acids: A Meta-Analysis of Genome-Wide Association Studies from the CHARGE Consortium (Pathway Figure Optical Character Recognition, ))
HIPK2, POP1, SYS1, TCF3 (PMC3193496__F1; Two conserved branches of the canonical Wnt pathway (Pathway Figure Optical Character Recognition, ))
BID, DIABLO, FADD, FAS (PMC3226036__F5; A schematic representation of the two classical apoptotic pathways in mammalian cells (Pathway Figure Optical Character Recognition, ))
DHFR, SHMT1, TYMS (PMC3059437__F1; Shmt1 Heterozygosity Impairs Folate-Dependent Thymidylate Synthesis Capacity and Modifies Risk of Apcmin-Mediated Intestinal Cancer Risk (Pathway Figure Optical Character Recognition, ))
GPAT3, LPA, PC, PEPC (PMC2819346__F1; Hepatic Overexpression of Glycerol-sn-3-phosphate Acyltransferase 1 in Rats Causes Insulin Resistance (Pathway Figure Optical Character Recognition, ))
CMKLR1, MTOR, SRC, SYK (PMC3049852__F1; Multifunctional effects of CMKLR1 activation (Pathway Figure Optical Character Recognition, ))
CD44, CDH1, DCSTAMP, RELA, RELB (PMC3150418__F9; NFKB signaling participates in both Receptor Activator of NFKB Ligand- (RANKL) and interleukin-4- (IL-4) induced macrophage fusion: Receptor cross-talk leads to alterations in NFKB pathways (Pathway Figure Optical Character Recognition, ))
IGF1, TGFA, TGFB1 (PMC3058235__F1; Control of GnRH secretion by growth factors and small molecules produced by glial cells (Pathway Figure Optical Character Recognition, ))
CD14, EGR1, LBP, MYD88, TLR4, TRAF6 (PMC3118704__F3; Toll-like receptor-4 (TLR-4) signaling via MyD-88-dependent pathways (Pathway Figure Optical Character Recognition, ))
CDH1, CTNNB1, GSK3B, S100A7 (PMC3248020__F9; Schematic representation of S100A7-mediated signaling that inhibits proliferation and motility in ERA+ breast cancer (Pathway Figure Optical Character Recognition, ))
CDH1, CXCL2, CXCL3, CXCL6, EGFR (PMC2937358__F1; ERAlpha-Negative and Triple Negative Breast Cancer: Molecular Features and Potential Therapeutic Approaches (Pathway Figure Optical Character Recognition, ))

Collection: PFOCR Pathway Figure Associations 2024
